Organism: Danio rerio
Source: Alliance of Genome Resources disease annotations
Evidence codes: IEA electronic annotation

Associated genes (1):
- rsph4a (radial spoke head component 4A): implicated via orthology, IEA based on RSPH4A (Hsa)

Disease: primary ciliary dyskinesia 11
A primary ciliary dyskinesia that is characterized by reduced exercise tolerance, chronic wet cough, recurrent respiratory infections, bronchiectasis, nasal symptoms, ear obstruction with consequent hearing problems, low weight, and short stature, and has material basis in homozygous or compound heterozygous mutation in the RSPH4A gene on chromosome 6q22.
Identifier: DOID:0110602
Synonyms: CILD11; primary ciliary dyskinesia 11, without situs inversus
Parent terms: is a primary ciliary dyskinesia
